Organism: Homo sapiens
Source: ChEA3 tissue library, fibroblast
Content: genes co-expressed with the factor in samples of this tissue

Co-expressed genes (300):
SLCO1B3, PPIF, RAD23BP3, ZP4, RP11-566K19.11, DHFR, ARB2BP, DDX21, DNER, IPO5, IGHV1OR15-6, IPO7, CDC25A, SSRP1, DHX9, SERPINB4, NUP153, CCT4, HSPA8, XPO1, ANLN, FGF2, ATP13A3, NDC1, BNC1,
HEATR1, HNRNPK, MCMBP, EXO1, FKBP4, RRM1, NCAPD2, ABCE1, AC073135.3, SF3B3, PRKDC, SMIM45, TFRC, TOP2A, FANCI, RPL4, TOMM20, GEMIN5, RPS4X, HSPD1, MRPL49P2, NKX2-5, DDX53, RPS2, SERBP1,
CRISP3, RPL6, SMC1A, ODC1, SRGN, AK2, SLC43A3, HS6ST2, AC021106.1, ZNF664, AGPS, PRDM13, RPL39, PLS3, NEMP1, BRIP1, ADIPOR2, RP11-295D4.7, MCIDAS, NUP205, FOXG1, DQX1, DARS2, ETF1, SRPK1,
CDC7, PTPRJ, USP1, AMOT, NKRF, NCAPD3, H1-0, KPNB1, TASOR2, CDK2, PRPF19, UBA2, MCM10, NKX2-4, CSE1L, FOXM1, SRSF1, JPT2, KHDRBS1, TFAM, HDGF, TSR1, HNRNPU, AP000705.6, G0S2,
CKAP5, ACTR2, AHCTF1, ESX1, CAB39, FRMD3, POLA1, MDC1, NUP133, CTNNAL1, NUP188, DTL, RFWD3, SUPT16H, FEN1, DUSP9, NUCLEOLIN, PIP5K1A, LBR, NUP62CL, KLHL15, CDX2, E2F6P4, RP11-564D11.3, IL31RA,
ZNF768, THAP12, WWC1, HOXD13, SUZ12, CD207, FAM199X, EN2, WDR3, RHOXF1P3, BARHL2, TWNK, HSP90AA1, GLO1, CRKL, CCT2, UTP20, USP10, UHMK1, CTD-2318O12.1, HEY1, BTF3, NETO1, PES1, RACGAP1,
SPANXN4, NKX6-1, PARP1, SACS, NSUN2, TAF4B, HNRNPA1, PPP3R1, HSPA9, ERH, ERCC6L, POU4F1, ANP32A, RP11-392E22.5, DEK, ATAD2, RADX, SMC2, SF3A1, TMPO, NUP155, PAICS, CA2, AMH, CSDE1,
RPL24, CDCA5, HASPIN, PRKD3, LIN9, NAA50, KIF11, RNF138, NPM1, TPX2, NCAPH, RPL7A, DCLRE1A, RPSA, NCAPG2, PDX1, RPS7, UBE2E1, HAUS6, TOPBP1, MTPN, CCT3, CPSF7, HMMR, BEX1,
RFC3, XRCC5, PDS5A, CANX, PA2G4, FAF1, MYBL2, RPA1, MCM4, HNRNPA3, DEPDC1, OCRL, CENPI, HCLS1, HS2ST1, NOP2, NUP50, CDC45, IARS2, GSPT1, DONSON, RP11-551L14.7, RPS6, XRCC6, RP11-125F14.2,
NOLC1, CAPRIN1, TOMM70, XPO5, HNRNPL, OGFRL1, RBMY2QP, CTPS1, RFC5, RBBP8, SYNCRIP, FIGNL1, TNPO1, URB2, STOX1, CA8, RNF182, DDX3X, GCNT2P1, U2SURP, IPO11, EEF1G, RRP1B, OXSR1, HOXD8,
MTHFD1, NCBP1, QSOX2, SENP3, FANCA, SPINK2, LBX1, FAM91A1, IRS4, TAF5L, FRG2FP, CCT6A, ENO1, PLK4, UBE3C, PPP4R2, POLQ, RP6-24A23.6, EGLN1, NRAS, MTA2, EPB41L4B, PPP1CC, SPEM1, DHX15,
WBP11, STIP1, GEMIN4, NUP160, APH1A, NUS1, GMPS, TCP1, BCOR, XPO6, ZBTB33, GTF3C4, SNRNP200, PURB, RP11-110I1.5, FAM133A, PYGL, HOXB9, DPY19L1, EIF4A1, ZNF24, STT3B, RPL26, RP11-22B23.1, PLOD2

Transcription factor: ALX1 (ALX homeobox 1)
